Organism: Homo sapiens
Source: Gene Ontology annotations
Aspect: biological process
Evidence codes: IBA biological aspect of ancestor; IDA direct assay; IEA electronic annotation; IMP mutant phenotype; ISS sequence or structural similarity; TAS traceable author statement

Genes annotated directly (10):
- BIRC2 (baculoviral IAP repeat containing 2): involved in, IEA
- PGAM5 (PGAM family member 5, mitochondrial serine/threonine protein phosphatase): involved in, IEA
- RIPK1 (receptor interacting serine/threonine kinase 1): involved in, IMP PMID:21737330; IMP PMID:22265414; IMP PMID:22817896; IMP PMID:29440439; 4 more
- CYLD (CYLD lysine 63 deubiquitinase): involved in, IBA
- MLKL (mixed lineage kinase domain like pseudokinase): involved in, IMP PMID:22265414; IMP PMID:24316671; IMP PMID:29883610; IEA
- TRPM7 (transient receptor potential cation channel subfamily M member 7): involved in, IMP PMID:24316671
- FASLG (Fas ligand): involved in, IDA PMID:11101870
- IPMK (inositol polyphosphate multikinase): involved in, IMP PMID:29883610
- RIPK3 (receptor interacting serine/threonine kinase 3): involved in, IMP PMID:21737330; IMP PMID:22817896; IMP PMID:29883609; TAS; 1 more
- ITPK1 (inositol-tetrakisphosphate 1-kinase): involved in, IMP PMID:29883610

Further genes annotated to more specific terms (5):
TLR3 FADD FAS TNF ZBP1

GO term: necroptotic process
A programmed necrotic cell death process which begins when a cell receives a signal (e.g. a ligand binding to a death receptor or to a Toll-like receptor), and proceeds through a series of biochemical events (signaling pathways), characterized by activation of receptor-interacting serine/threonine-protein kinase 1 and/or 3 (RIPK1/3, also called RIP1/3) and by critical dependence on mixed lineage kinase domain-like (MLKL), and which typically lead to common morphological features of necrotic cell death. The process ends when the cell has died. The process is divided into a signaling phase, and an execution phase, which is triggered by the former.
Identifier: GO:0070266
Synonyms: RIPK1-mediated regulated necrosis
Parent terms: is a programmed necrotic cell death
Child terms with annotated genes: necroptotic signaling pathway (9); execution phase of necroptosis (2); ripoptosome assembly involved in necroptotic process (2)
